Encephalitozoon intestinalis: curated Gene Ontology annotations
Source: UniProt-GOA
Evidence codes: IDA direct assay

spore wall (cellular component, GO:0031160)
- EnP1 (Spore wall and anchoring disk complex protein EnP1): part of, IDA PMID:17557882
